interleukin-1 receptor activity (GO:0004908)
Mus musculus, miEAA, GO Annotations indirect mature

microRNAs (6):
mmu-miR-149-5p, mmu-miR-135b-5p, mmu-miR-205-5p, mmu-miR-703, mmu-miR-9-5p, mmu-miR-324-3p
